# collagen catabolic process (GO:0030574)

Organism: Rattus norvegicus
Source: miEAA, GO Annotations indirect mature

microRNAs (6):
- rno-miR-290
- rno-miR-664-3p
- rno-miR-125a-5p
- rno-miR-338-3p
- rno-miR-132-3p
- rno-miR-29b-3p
